Hemophagocytic lymphohistiocytosis
Homo sapiens, Enrichr library Rare Diseases GeneRIF ARCHS4 Predictions

Set type: genes associated with a disease
Resource: https://www.ncbi.nlm.nih.gov/gene/about-generif

Genes (200):
ACSL1, ADA2, ADAM8, ADCY7, ADGRE2, ADGRE5, ADORA2A, AMPD3, AOAH, AP5B1, APBB1IP, APOBR, AQP9, ARAP1, ARHGAP25, ARHGAP27, ARHGAP30, ARHGAP45, ARPC1B, ARRB2, B2M, BCL3, C3AR1, C5AR1, CASP1,
CASP4, CCL3, CCR1, CCR5, CCRL2, CD14, CD274, CD4, CD40, CD48, CD53, CD68, CD86, CDC42SE1, CEBPB, CLEC4E, CORO1A, CSF2RB, CTSS, CTSZ, CYBA, CYBB, CYTH1, CYTH4, DHX58,
DOCK2, DOK2, EFHD2, EHD1, ELF4, EMILIN2, EMP3, EVI2B, FCER1G, FCGRT, FERMT3, FGR, FMNL1, GBP2, GMIP, GPR132, GPR84, GPSM3, GRN, HCK, HCLS1, HELZ2, HLA-A, HLA-B, HLA-DRB1,
HLA-E, ICAM1, IFI30, IL10RA, IL17RA, IL6R, IRAK2, IRF1, IRF5, IRF9, ISG20, ITGAX, LAPTM5, LCP1, LCP2, LGALS9, LILRA6, LILRB1, LILRB2, LILRB3, LILRB4, LITAF, LPXN, LRRC25, LSP1,
LYN, MAN2B1, MAP2K3, MGAT1, MMP19, MOB3C, MPEG1, MSC, MX2, MYD88, MYO1F, MYO1G, MYO9B, NCF1, NCF1B, NCF1C, NCF2, NCF4, NCKAP1L, NFKB1, NFKB2, NFKBIE, NINJ1, NLRC5, NOD2,
NPL, OAS2, OASL, OGFR, OSCAR, PARP14, PARVG, PIK3AP1, PIK3R5, PILRA, PLAUR, PLCB2, PLEK, PLEKHO1, PLEKHO2, PPM1M, PPP1R18, PRKCD, PSTPIP1, PTAFR, PTPN6, PTPRC, RAC2, RASSF5, RELB,
RHOG, RIN3, RNF19B, RPS6KA1, RUNX3, SAMSN1, SBNO2, SECTM1, SELPLG, SIGLEC1, SIGLEC9, SIRPA, SLAMF7, SLC15A3, SLC2A6, SLC43A2, SMAP2, SPI1, SQOR, STAT5A, STAT6, STX11, STXBP2, TAP1, TBXAS1,
TCIRG1, THEMIS2, TICAM1, TLR2, TLR4, TLR8, TNF, TNFAIP2, TNFAIP8, TNFRSF14, TNFRSF1B, TNIP1, TOM1, TRAF1, TRIM21, TRIM25, TYMP, TYROBP, UNC93B1, VASP, VAV1, WAS, WIPF1, ZC3H12A, ZNFX1
